FMK (Caspase Inhibitor I)
Homo sapiens, DSigDB

Evidence: kinase inhibitor profiling, MRC panel

Targets (2):
- LCK (LCK proto-oncogene, Src family tyrosine kinase): 10.0% of control activity at 3.00uM
- SRC (SRC proto-oncogene, non-receptor tyrosine kinase): 10.0% of control activity at 3.00uM
